Organism: Homo sapiens
Source: miEAA, GO Annotations indirect mature

microRNAs (247):
hsa-let-7a-5p, hsa-let-7b-5p, hsa-miR-1-3p, hsa-miR-103a-3p, hsa-miR-106a-5p, hsa-miR-106b-5p, hsa-miR-107, hsa-miR-10a-5p, hsa-miR-1180-3p, hsa-miR-1197, hsa-miR-1202, hsa-miR-122-5p, hsa-miR-1233-5p, hsa-miR-1275, hsa-miR-1281, hsa-miR-1293, hsa-miR-1296-3p, hsa-miR-1304-3p, hsa-miR-1343-5p, hsa-miR-139-5p, hsa-miR-140-3p, hsa-miR-142-5p, hsa-miR-146a-3p, hsa-miR-1538, hsa-miR-154-5p,
hsa-miR-155-5p, hsa-miR-15a-5p, hsa-miR-15b-5p, hsa-miR-16-5p, hsa-miR-17-5p, hsa-miR-181a-5p, hsa-miR-181b-5p, hsa-miR-181c-5p, hsa-miR-181d-5p, hsa-miR-18a-3p, hsa-miR-191-5p, hsa-miR-1910-3p, hsa-miR-1911-3p, hsa-miR-192-5p, hsa-miR-193a-3p, hsa-miR-193b-3p, hsa-miR-195-5p, hsa-miR-198, hsa-miR-206, hsa-miR-20a-5p, hsa-miR-20b-5p, hsa-miR-21-5p, hsa-miR-215-5p, hsa-miR-216b-3p, hsa-miR-218-5p,
hsa-miR-222-3p, hsa-miR-2276-3p, hsa-miR-23a-3p, hsa-miR-24-3p, hsa-miR-2467-5p, hsa-miR-25-3p, hsa-miR-2682-5p, hsa-miR-26a-5p, hsa-miR-27b-3p, hsa-miR-298, hsa-miR-301a-5p, hsa-miR-301b-5p, hsa-miR-30d-5p, hsa-miR-3117-3p, hsa-miR-3144-3p, hsa-miR-3148, hsa-miR-3150a-3p, hsa-miR-3157-5p, hsa-miR-3175, hsa-miR-3179, hsa-miR-3187-3p, hsa-miR-3188, hsa-miR-32-5p, hsa-miR-3202, hsa-miR-328-3p,
hsa-miR-328-5p, hsa-miR-329-3p, hsa-miR-342-3p, hsa-miR-342-5p, hsa-miR-34a-5p, hsa-miR-34b-5p, hsa-miR-34c-5p, hsa-miR-3609, hsa-miR-362-3p, hsa-miR-363-3p, hsa-miR-363-5p, hsa-miR-3657, hsa-miR-367-3p, hsa-miR-3680-3p, hsa-miR-381-3p, hsa-miR-383-3p, hsa-miR-3915, hsa-miR-3918, hsa-miR-3921, hsa-miR-3928-3p, hsa-miR-3929, hsa-miR-3941, hsa-miR-3972, hsa-miR-3975, hsa-miR-424-5p,
hsa-miR-425-5p, hsa-miR-4253, hsa-miR-4266, hsa-miR-4286, hsa-miR-4304, hsa-miR-4423-3p, hsa-miR-4426, hsa-miR-4475, hsa-miR-4476, hsa-miR-4478, hsa-miR-4481, hsa-miR-4483, hsa-miR-4485-5p, hsa-miR-449a, hsa-miR-449b-5p, hsa-miR-449c-5p, hsa-miR-450b-5p, hsa-miR-451b, hsa-miR-4525, hsa-miR-4529-5p, hsa-miR-4634, hsa-miR-4638-5p, hsa-miR-4640-5p, hsa-miR-4647, hsa-miR-4649-3p,
hsa-miR-4651, hsa-miR-4653-5p, hsa-miR-466, hsa-miR-4662b, hsa-miR-4664-5p, hsa-miR-4665-5p, hsa-miR-4668-5p, hsa-miR-4669, hsa-miR-4672, hsa-miR-4685-5p, hsa-miR-4691-3p, hsa-miR-4695-5p, hsa-miR-4699-5p, hsa-miR-4716-3p, hsa-miR-4720-3p, hsa-miR-4722-5p, hsa-miR-4723-5p, hsa-miR-4726-5p, hsa-miR-4745-3p, hsa-miR-4745-5p, hsa-miR-4755-3p, hsa-miR-4779, hsa-miR-4783-3p, hsa-miR-4795-5p, hsa-miR-4796-3p,
hsa-miR-4802-3p, hsa-miR-4804-3p, hsa-miR-484, hsa-miR-485-5p, hsa-miR-486-3p, hsa-miR-491-5p, hsa-miR-497-5p, hsa-miR-5006-5p, hsa-miR-5008-5p, hsa-miR-5010-5p, hsa-miR-507, hsa-miR-512-5p, hsa-miR-5189-3p, hsa-miR-519a-3p, hsa-miR-519b-3p, hsa-miR-519c-3p, hsa-miR-519d-3p, hsa-miR-526b-3p, hsa-miR-539-5p, hsa-miR-548ah-5p, hsa-miR-548e-5p, hsa-miR-557, hsa-miR-5571-3p, hsa-miR-5589-3p, hsa-miR-5590-3p,
hsa-miR-564, hsa-miR-5680, hsa-miR-5692a, hsa-miR-5698, hsa-miR-580-3p, hsa-miR-589-3p, hsa-miR-603, hsa-miR-6079, hsa-miR-608, hsa-miR-6089, hsa-miR-6124, hsa-miR-615-3p, hsa-miR-625-5p, hsa-miR-642a-3p, hsa-miR-642b-3p, hsa-miR-6508-3p, hsa-miR-651-5p, hsa-miR-6511a-5p, hsa-miR-671-5p, hsa-miR-6716-5p, hsa-miR-6730-3p, hsa-miR-6737-5p, hsa-miR-6741-3p, hsa-miR-6742-5p, hsa-miR-6745,
hsa-miR-6747-5p, hsa-miR-6748-5p, hsa-miR-6753-5p, hsa-miR-6756-5p, hsa-miR-6763-5p, hsa-miR-6766-5p, hsa-miR-6783-5p, hsa-miR-6791-3p, hsa-miR-6794-5p, hsa-miR-6798-5p, hsa-miR-6805-5p, hsa-miR-6808-5p, hsa-miR-6809-5p, hsa-miR-6812-5p, hsa-miR-6817-3p, hsa-miR-6819-5p, hsa-miR-6825-5p, hsa-miR-6828-5p, hsa-miR-6829-3p, hsa-miR-6837-5p, hsa-miR-6838-5p, hsa-miR-6870-5p, hsa-miR-6871-5p, hsa-miR-6873-3p, hsa-miR-6876-5p,
hsa-miR-6878-5p, hsa-miR-6884-5p, hsa-miR-6885-5p, hsa-miR-6890-3p, hsa-miR-6893-5p, hsa-miR-7110-3p, hsa-miR-7111-5p, hsa-miR-7113-5p, hsa-miR-7160-3p, hsa-miR-7162-3p, hsa-miR-760, hsa-miR-7845-5p, hsa-miR-8064, hsa-miR-8485, hsa-miR-874-5p, hsa-miR-877-3p, hsa-miR-92a-3p, hsa-miR-92b-3p, hsa-miR-93-5p, hsa-miR-939-5p, hsa-miR-940, hsa-miR-98-5p

microRNA set: RNA polymerase I core promoter sequence-specific DNA binding (GO:0001164)
